Organism: Rattus norvegicus
Source: Gene Ontology annotations
Aspect: biological process
Evidence codes: IBA biological aspect of ancestor; IEA electronic annotation

Genes annotated directly (4):
- Mfsd2a (MFSD2 lysolipid transporter A, lysophospholipid): involved in, IEA
- Mfsd12 (major facilitator superfamily domain containing 12): involved in, IEA
- Slc50a1 (solute carrier family 50 member 1): involved in, IBA
- Mfsd2b (MFSD2 lysolipid transporter B, sphingolipid): involved in, IEA

Further genes annotated to more specific terms (58):
- Abcb11 (ATP binding cassette subfamily B member 11)
- Acacb (acetyl-CoA carboxylase beta)
- Aqp1 (aquaporin 1)
- Aqp10 (aquaporin 10)
- Aqp11 (aquaporin 11)
- Aqp2 (aquaporin 2)
- Aqp3 (aquaporin 3 (Gill blood group))
- Aqp7 (aquaporin 7)
- Aqp9 (aquaporin 9)
- Cd2ap (CD2-associated protein)
- Ctns (cystinosin, lysosomal cystine transporter)
- Dhrs7c (dehydrogenase/reductase 7C)
- Drd1 (dopamine receptor D1)
- Enpp1 (ectonucleotide pyrophosphatase/phosphodiesterase 1)
- Fabp1 (fatty acid binding protein 1)
- Hnf1a (HNF1 homeobox A)
- Naglt1 (Na+ dependent glucose transporter 1)
- Pdzk1ip1 (PDZK1 interacting protein 1)
- Rab4b (RAB4B, member RAS oncogene family)
- Selenon (selenoprotein N)
- Septin7 (septin 7)
- Sesn2 (sestrin 2)
- Sgcb (sarcoglycan, beta)
- Slc23a1 (solute carrier family 23 member 1)
- Slc23a2 (solute carrier family 23 member 2)
- Slc26a5 (solute carrier family 26 member 5)
- Slc26a6 (solute carrier family 26 member 6)
- Slc26a7 (solute carrier family 26 member 7)
- Slc27a1 (solute carrier family 27 member 1)
- Slc27a4 (solute carrier family 27 member 4)
- Slc2a1 (solute carrier family 2 member 1)
- Slc2a10 (solute carrier family 2 member 10)
- Slc2a12 (solute carrier family 2 member 12)
- Slc2a2 (solute carrier family 2 member 2)
- Slc2a3 (solute carrier family 2 member 3)
- Slc2a4 (solute carrier family 2 member 4)
- Slc2a5 (solute carrier family 2 member 5)
- Slc2a7 (solute carrier family 2 member 7)
- Slc2a8 (solute carrier family 2 member 8)
- Slc2a9 (solute carrier family 2 member 9)
- Slc45a1 (solute carrier family 45, member 1)
- Slc45a2 (solute carrier family 45, member 2)
- Slc45a3 (solute carrier family 45, member 3)
- Slc45a4 (solute carrier family 45, member 4)
- Slc5a1 (solute carrier family 5 member 1)
- Slc5a10 (solute carrier family 5 member 10)
- Slc5a11 (solute carrier family 5 member 11)
- Slc5a2 (solute carrier family 5 member 2)
- Slc5a3 (solute carrier family 5 member 3)
- Slc5a4 (solute carrier family 5 member 4)
- Slc5a4b (solute carrier family 5 (neutral amino acid transporters, system A), member 4b)
- Slc5a9 (solute carrier family 5 member 9)
- Smpd3 (sphingomyelin phosphodiesterase 3)
- Tmem144 (transmembrane protein 144)
- Trarg1 (trafficking regulator of GLUT4 (SLC2A4) 1)
- Tsc1 (TSC complex subunit 1)
- Tsc2 (TSC complex subunit 2)
- Zdhhc7 (zDHHC palmitoyltransferase 7)

GO term: carbohydrate transport
The directed movement of carbohydrate into, out of or within a cell, or between cells, by means of some agent such as a transporter or pore. Carbohydrates are a group of organic compounds based of the general formula Cx(H2O)y.
Identifier: GO:0008643
Parent terms: is a transport
Child terms with annotated genes: oligosaccharide transport (4); polysaccharide transport (1); carbohydrate transmembrane transport (56)
